Organism: Homo sapiens
Source: Harmonizome dataset DisGeNET Gene-Disease Associations
Set type: disease
Association: gene-disease associations curated from genetic association studies
Measurement: genetic association by data aggregation from genome-wide association and other genetic association studies

Genes (204):
ACTB ADAMTS13 ADIPOQ AICDA AKT1 AKT2 ALB ALK ALKBH3 ANP32B AURKA BCL2 BCL2L1 BNIP3 CANX CASK CCL20 CCN1 CCND1 CCND3 CCR4 CCR7 CD19 CD24 CD27
CD274 CD34 CD38 CD40 CD47 CDH1 CDH2 CDKN1A CDKN2A CDKN2B CDKN2C CDKN3 CFH CKS1B CLEC12A COLEC10 COX8A CR2 CSNK1A1 CTLA4 CTNNB1 CX3CL1 CXCL8 CXCR3 CXCR4
CYLD DAP DAPK1 DCC DKC1 DKK1 DNAH11 DNAJB9 EGFR EGLN1 EGLN3 ELL2 ENPP1 EPO EPOR ESR1 EVL FAP FCGR3A FGF2 FGFR3 FLT3 FOXP1 FOXP2 FOXP3
FUT4 GLI1 GNA12 GPNMB GPT GRN GSTK1 GSTP1 HAS1 HGF HLA-B HRAS HSPA5 IFNA2 IGF1 IGF2 IGFBP2 IGH IGL IGSF3 IL10 IL1A IL1B IL21 IL6
IL6R IL6ST ITGAX JAG2 JAK2 KDM1A KIT KL KLRC4-KLRK1 KLRK1 KRAS KRT20 LCK LIG3 LILRB1 LOC102723407 LOC102724971 LPL LRPPRC LTA LY9 MAG MET MGMT MLH1
MME MMP2 MRE11 MS4A1 MSC MTOR MYC MYD88 MYOM2 NBN NCAM1 NEDD8 NES NLRP2 NPC1 NR0B2 NRAS NSD2 OFD1 PADI2 PARP1 PFDN5 PLXNB2 PNMA2 PNP
POT1 PREX1 PRSS21 PTCH1 PTP4A3 PTPN6 PTPRC PVR RAD50 RALA RASSF1 RCBTB2 RICTOR RPA1 RUNX2 SDC1 SEMA3A SERPING1 SETBP1 SFRP1 SFRP5 SLC12A9 SLCO6A1 SMR3B SOCS1
SOST SSX1 SSX2 SSX2B SSX4 SSX5 STAT3 STOML2 SYK TBPL1 TERF1 TERF2 TGFBI TIMP3 TNF TNFRSF13B TNFSF11 TNFSF13 TNFSF13B TNKS TOM1 TP53 TP73 TTR ULK4
VEGFA VWF WWOX XPO1

Set: Monoclonal Gammopathy Of Undetermined Significance
Link: https://www.disgenet.org/browser/0/1/0/C0026470
